microRNA set: cellular response to testosterone stimulus (GO:0071394)
Species: Mus musculus
Database: miEAA, GO Annotations indirect mature

microRNAs (39):
- mmu-let-7a-5p
- mmu-let-7b-5p
- mmu-let-7c-5p
- mmu-let-7d-5p
- mmu-let-7e-5p
- mmu-let-7f-5p
- mmu-let-7g-5p
- mmu-let-7i-5p
- mmu-miR-1199-5p
- mmu-miR-124-3p
- mmu-miR-136-5p
- mmu-miR-151-3p
- mmu-miR-15a-5p
- mmu-miR-181a-5p
- mmu-miR-181b-5p
- mmu-miR-181c-5p
- mmu-miR-181d-5p
- mmu-miR-1961
- mmu-miR-1a-3p
- mmu-miR-202-3p
- mmu-miR-206-3p
- mmu-miR-27a-3p
- mmu-miR-3065-5p
- mmu-miR-324-3p
- mmu-miR-340-5p
- mmu-miR-3473c
- mmu-miR-34b-5p
- mmu-miR-377-3p
- mmu-miR-378b
- mmu-miR-463-3p
- mmu-miR-466i-3p
- mmu-miR-503-5p
- mmu-miR-511-3p
- mmu-miR-5123
- mmu-miR-582-5p
- mmu-miR-669f-3p
- mmu-miR-677-5p
- mmu-miR-9-5p
- mmu-miR-98-5p
